Organism: Homo sapiens
Source: Harmonizome dataset HMDB Metabolites of Enzymes
Set type: metabolite
Association: protein-metabolite associations by manual literature curation
Measurement: association by literature curation

Genes (108):
- PRKD1 (protein kinase D1)
- MOGAT2 (monoacylglycerol O-acyltransferase 2)
- PRKCG (protein kinase C gamma)
- PITPNM1 (phosphatidylinositol transfer protein membrane associated 1)
- SLC27A1 (solute carrier family 27 member 1)
- PNPLA4 (patatin like domain 4, phospholipase and triacylglycerol lipase)
- PLCB2 (phospholipase C beta 2)
- ARHGEF28 (Rho guanine nucleotide exchange factor 28)
- CDS2 (CDP-diacylglycerol synthase 2)
- LPL (lipoprotein lipase)
- ROCK2 (Rho associated coiled-coil containing protein kinase 2)
- DGKA (diacylglycerol kinase alpha)
- CDIPT (CDP-diacylglycerol--inositol 3-phosphatidyltransferase)
- PLCB3 (phospholipase C beta 3)
- PLCB4 (phospholipase C beta 4)
- CIT (citron rho-interacting serine/threonine kinase)
- PNLIPRP3 (pancreatic lipase related protein 3)
- DEF8 (differentially expressed in FDCP 8 homolog)
- UNC13A (unc-13 homolog A)
- PLCH2 (phospholipase C eta 2)
- PLCB1 (phospholipase C beta 1)
- KSR2 (kinase suppressor of ras 2)
- SGMS1 (sphingomyelin synthase 1)
- DGAT2 (diacylglycerol O-acyltransferase 2)
- PRKCE (protein kinase C epsilon)
- PNPLA3 (patatin like domain 3, 1-acylglycerol-3-phosphate O-acyltransferase)
- PRKD2 (protein kinase D2)
- CEL (carboxyl ester lipase)
- PRKCB (protein kinase C beta)
- PLEKHM1 (pleckstrin homology and RUN domain containing M1)
- RASGRP4 (RAS guanyl releasing protein 4)
- PLPP3 (phospholipid phosphatase 3)
- ARHGAP29 (Rho GTPase activating protein 29)
- TNS2 (tensin 2)
- ROCK1 (Rho associated coiled-coil containing protein kinase 1)
- PLCD4 (phospholipase C delta 4)
- LIPG (lipase G, endothelial type)
- BRAF (B-Raf proto-oncogene, serine/threonine kinase)
- RASSF1 (Ras association domain family member 1)
- STAC3 (SH3 and cysteine rich domain 3)
- DGKB (diacylglycerol kinase beta)
- PLEKHM3 (pleckstrin homology domain containing M3)
- PRKCZ (protein kinase C zeta)
- DAGLB (diacylglycerol lipase beta)
- RASGRP1 (RAS guanyl releasing protein 1)
- DGKK (diacylglycerol kinase kappa)
- PLCE1 (phospholipase C epsilon 1)
- DGKQ (diacylglycerol kinase theta)
- DGAT2L6 (diacylglycerol O-acyltransferase 2 like 6)
- SGMS2 (sphingomyelin synthase 2)
- TRPC3 (transient receptor potential cation channel subfamily C member 3)
- PGS1 (phosphatidylglycerophosphate synthase 1)
- PLPP1 (phospholipid phosphatase 1)
- CDC42BPA (CDC42 binding protein kinase alpha)
- RAPGEF2 (Rap guanine nucleotide exchange factor 2)
- PRKCD (protein kinase C delta)
- CDC42BPG (CDC42 binding protein kinase gamma)
- DGKD (diacylglycerol kinase delta)
- GMIP (GEM interacting protein)
- VAV2 (vav guanine nucleotide exchange factor 2)
- AGK (acylglycerol kinase)
- DGAT1 (diacylglycerol O-acyltransferase 1)
- CDC42BPB (CDC42 binding protein kinase beta)
- PNLIP (pancreatic lipase)
- PNLIPRP1 (pancreatic lipase related protein 1)
- LIPE (lipase E, hormone sensitive type)
- PRKD3 (protein kinase D3)
- DGKH (diacylglycerol kinase eta)
- CHPT1 (choline phosphotransferase 1)
- UNC13B (unc-13 homolog B)
- PLCG1 (phospholipase C gamma 1)
- ARAF (A-Raf proto-oncogene, serine/threonine kinase)
- TRPC7 (transient receptor potential cation channel subfamily C member 7)
- PNLIPRP2 (pancreatic lipase related protein 2 (gene/pseudogene))
- MYO9B (myosin IXB)
- PLPP2 (phospholipid phosphatase 2)
- MOGAT1 (monoacylglycerol O-acyltransferase 1)
- GAL3ST1 (galactose-3-O-sulfotransferase 1)
- DGKE (diacylglycerol kinase epsilon)
- PRKCI (protein kinase C iota)
- KSR1 (kinase suppressor of ras 1)
- PCYT1A (phosphate cytidylyltransferase 1A, choline)
- PLCZ1 (phospholipase C zeta 1)
- RAF1 (Raf-1 proto-oncogene, serine/threonine kinase)
- VAV3 (vav guanine nucleotide exchange factor 3)
- PRKCA (protein kinase C alpha)
- LIPF (lipase F, gastric type)
- PLCD1 (phospholipase C delta 1)
- ARHGEF2 (Rho/Rac guanine nucleotide exchange factor 2)
- PRKCQ (protein kinase C theta)
- AKAP13 (A-kinase anchoring protein 13)
- DGKI (diacylglycerol kinase iota)
- LIPC (lipase C, hepatic type)
- AWAT1 (acyl-CoA wax alcohol acyltransferase 1)
- DAGLA (diacylglycerol lipase alpha)
- TRPC6 (transient receptor potential cation channel subfamily C member 6)
- AWAT2 (acyl-CoA wax alcohol acyltransferase 2)
- MOGAT3 (monoacylglycerol O-acyltransferase 3)
- PLCD3 (phospholipase C delta 3)
- RASGRP2 (RAS guanyl releasing protein 2)
- CDS1 (CDP-diacylglycerol synthase 1)
- ARHGAP45 (Rho GTPase activating protein 45)
- PLCH1 (phospholipase C eta 1)
- PLCG2 (phospholipase C gamma 2)
- PRKCH (protein kinase C eta)
- PNPLA2 (patatin like domain 2, triacylglycerol lipase)
- DGKG (diacylglycerol kinase gamma)
- UNC13C (unc-13 homolog C)

Gene set: DG(24:0/0:0/22:1n9)
Link: http://www.hmdb.ca/metabolites/HMDB56118
